Dyskinesia, Medication-Induced
Homo sapiens, DisGeNET, all sources

UMLS: C0751088
Class: Disease or Syndrome

Score 0.3 or more (15):
CAT, CCK, DRD1, DRD2, DRD3, FOSB, GAD1, GCH1, GDNF, PDYN, PENK, RASGRF1, TH, RGS9, HOMER1
